Organism: Mus musculus
Source: miEAA, GO Annotations indirect mature

microRNAs (5):
mmu-miR-3065-5p, mmu-miR-495-3p, mmu-miR-1192, mmu-miR-7b-5p, mmu-miR-324-3p

microRNA set: neurotransmitter-gated ion channel clustering (GO:0072578)
